Disease: Fanconi-like syndrome
Species: Caenorhabditis elegans
Database: Alliance of Genome Resources disease annotations
Description: A syndrome characterized by pancytopenia, immune deficiency and cutaneous malignancies.
Identifier: DOID:0090066
Parent terms: is a pancytopenia; is a primary immunodeficiency disease; is a Delayed Hypersensitivity; is a Skin Neoplasms
Evidence codes: IEA electronic annotation

Associated genes (1):
- slx-1 (Structure-specific endonuclease subunit SLX1 homolog): implicated via orthology, IEA based on Slx1b (Mmu)
